microRNA: hsa-miR-210-5p
Species: Homo sapiens
Database: DIANA-TarBase v9

Targets supported by HITS-CLIP (18):
- ATXN2L (ataxin 2 like)
- AXL (AXL receptor tyrosine kinase)
- CPEB2 (cytoplasmic polyadenylation element binding protein 2)
- DOLPP1 (dolichyldiphosphatase 1)
- ENSG00000198211
- ENTREP3 (endosomal transmembrane epsin interactor 3)
- FAT3 (FAT atypical cadherin 3)
- FBXW4 (F-box and WD repeat domain containing 4)
- GREB1L (GREB1 like retinoic acid receptor coactivator)
- KIAA0232 (KIAA0232)
- LRP1 (LDL receptor related protein 1)
- PSAP (prosaposin)
- RAB1A (RAB1A, member RAS oncogene family)
- SH3GL1 (SH3 domain containing GRB2 like 1, endophilin A2)
- SIAH2 (siah E3 ubiquitin protein ligase 2)
- TUBB3 (tubulin beta 3 class III)
- ZFHX3 (zinc finger homeobox 3)
- ZRANB2 (zinc finger RANBP2-type containing 2)

Targets supported by PAR-CLIP (7):
SRSF9, IRF1, CEP85L, KMT2D, DNAJB11, PARD6B, RNF4

Targets supported by qCLASH (1):
- TMEM256-PLSCR3 (TMEM256-PLSCR3 readthrough (NMD candidate))
